Organism: Mus musculus
Source: Alliance of Genome Resources curated wild-type expression
Aspect: anatomical structure

Genes expressed here (10):
- Bmp5 (bone morphogenetic protein 5): (TS21, RNA in situ) PMID:7958439
- Bmper (BMP-binding endothelial regulator): (TS20, immunohistochemistry) PMID:20807528
- Hoxa4 (homeobox A4): (TS20, RNA in situ) PMID:8790382; (TS20, RNA in situ) PMID:2576648
- Hoxa5 (homeobox A5): (TS20, RNA in situ) PMID:1976088; (TS20, RNA in situ) PMID:9603431; 1 more
- Hoxb3 (homeobox B3): (TS19, RNA in situ) PMID:8625838
- Hoxb4 (homeobox B4): (TS19, RNA in situ) PMID:8625838
- Hoxb5 (homeobox B5): (TS19, RNA in situ) PMID:8625838
- Hoxc5 (homeobox C5): (TS20, RNA in situ) PMID:1976088
- Hoxd4 (homeobox D4): (TS19, RNA in situ) PMID:8625838; (TS20, RNA in situ) PMID:2898782
- Pax1 (paired box 1): (TS20, RNA in situ) PMID:8625838

Structure: C6 vertebral cartilage condensation
Identifier: EMAPA:19349
Parent terms: is a cervical vertebral cartilage condensation
